Organism: Homo sapiens
Source: ChEA3 tissue library, muscle
Content: genes co-expressed with the factor in samples of this tissue

Co-expressed genes (300):
C20orf204, ALX3, AP000347.4, ACR, E2F4, AGAP10P, RP11-106M3.2, CELF6, GS1-259H13.13, RP11-96L14.7, MANEAL, VPS11, KCNE2, SFTA2, ESRRAP2, TDH, NRN1L, RP11-505K9.4, SPDYE18, SULT1A3, RP11-204M4.2, POLDIP2, RP11-795F19.5, CYP4F25P, ANTXRL,
OR7E101P, CYP4F2, RP11-322E11.6, CDIPTOSP, KRTAP5-2, RP11-402G3.5, GLUD1P6, AC144568.4, RNF2P1, CPLX3, FAM25A, RP11-15B24.3, RP11-50E11.2, PPP1R2P1, NOL12, GLUD1P3, CTD-2285G11.1, LMAN1L, WHR1B, TMEM61, RP3-465N24.5, AC025263.3, RP11-69H7.2, REG3A, AP002884.2,
RNASE2, CEACAM20, RP11-81A22.5, SRD5A2, RNASE7, SIGLEC22P, UOX, RP11-322N21.2, ENPP7P3, CLEC20A, RP5-937E21.8, MIPEPP3, HSFY2, GS1-600G8.4, RP11-343C2.7, RP11-213G2.1, RP11-586K12.13, RP11-73B2.6, MS4A15, GFOD3P, MUC22, OOSP1, CYP4A26P, RP11-104G3.2, PDZK1P1,
SAA2-SAA4, TMEM247, RP11-403P17.5, RP11-392E22.5, MT1X, XXBAC-BPG32J3.20, IGHE, RP11-343C2.9, RP11-1223D19.2, RNF186, FAM25BP, RP11-6L6.2, RP11-433C9.3, OR5H5P, BP-2171C21.2, SMIM2, TCL1B, DEFB109B, GFER, AC090958.5, MRPL35P3, NR2E3, C11orf97, RP11-262H14.11, ANKRD62P1,
AC004381.8, DEFB109D, GIMD1, CSPG4P5, C3orf85, ABHD16A, TMEM265, PPP1R2, RP11-141C7.5, RP11-702H23.2, PFN1P3, AL365273.1, RP11-382B18.5, FAM187B2P, RP11-763B22.3, DEFB131A, PAIP2, RP11-369J21.13, RP11-403I13.9, PGBD4P3, HCG22, SULT1A4, GPR146, RP11-848G14.2, RP11-551L14.8,
PIK3R6, TRIM26BP, OR4N2, AC003958.1, KRT41P, ANTXRLP1, PPP1R2P6, RPSAP41, RP11-1221G12.2, HCG27, AC018804.6, RP4-614O4.11, RP11-403I13.4, ZFP92, HLA-DRB6, PSPC1P1, MISFA, CTC-479C5.6, RP11-131M6.1, AC005779.2, IFITM4P, XXBAC-BPG181B23.6, ULK4P2, RP11-844P9.2, RP11-294C11.9,
RP11-248C1.3, RAB44, RP11-885B4.2, TRDC, SMURF2P1, TSSK1A, AC131097.4, HSD3B1, RP11-697N18.3, GCSHP3, RP11-475I24.9, RP11-335G20.7, TEX21P, OR8T1P, XX-FW81066F1.2, FKBP4, PRSS2, AC010547.9, SPTLC1P1, LA16C-306E5.2, RP11-77K12.5, SIGLEC6, RAB40AL, RP11-108M9.5, LINC00674,
FAM74A3, RP11-746M1.8, RP11-402G3.3, EEF1DP2, GJB4, PRSS51, ZBTB45P1, NME2P1, PFN1P4, RNY4P13, RNASE3, KIF28P, NBPF5P, TRGV3, RHOXF1P1, TPTE2P3, RP11-508N22.9, SAPCD1, CHST4, IMPA1P1, GRAMD4P2, RP11-193F5.4, RP11-23J9.7, MGAM2, ENDOU,
CTD-2313N18.7, OR6E1P, CYP2G1P, ATXN3L, RP11-574K11.31, ACMSD, AGAP13P, OR5BK1P, SNX18P26, NCBP2L, RP11-346J10.2, NUPR2, ABCB1, RP11-119D9.4, ALPP, ACSM4, SULT1A2, LINC02881, RP11-10K17.3, THTPA, CTD-2666L21.1, RP11-672F9.1, CSPG4P3Y, PARP4P3, RP11-553K23.2,
KIZ, PPP1R2P2, RP11-182J1.14, CSPG4P4Y, PKD1L3, RP11-55J15.2, SERGEF, GOLGA8M, OR5BT1P, RP11-145E5.5, YTHDF3, SNX18P2, CTD-2547E10.6, CYP4F29P, RP11-84A14.6, RP11-536C10.20, AC007389.1, LILRA3, RP11-192N10.2, PGA4, RP11-236F9.2, AC073135.8, CICP6, AC009120.3, RP11-506K19.1,
AC243587.1, HMGN2P5, HLA-J, RP11-529I21.2, CCDC196, CAPN3, STRIP1, C3orf86P, RP11-23J9.6, UBE2Q2P16, CALHM6, AGAP7P, RP11-496H1.1, RP11-113K21.3, ATE1OSP, CHRM1, GPS2, TRGV4, RP11-440I14.4, PGA5, AC005255.5, RP11-303G3.6, ASCL5, AC027682.1, RP11-1223D19.1,
TIRAP, FCGR1A, UBE2Q2P6, RP13-644M16.4, PTCHD3P1, DUXAP8, RP11-274B21.13, FAM91A3P, AC016582.2, NUP210P3, ENPP7P4, RP11-723O4.3, ACOT6, RP11-630H24.4, CD99P1, KRT18P12, OR4A40P, DEFA5, RP11-119F19.4, RP11-402P6.9, NEURL4, TMEM139, TMED6, RP11-211N8.3, RPS21P4

Transcription factor: SKOR1 (SKI family transcriptional corepressor 1)
